GO term: adenine salvage
Species: Sus scrofa
Database: Gene Ontology annotations
Description: Any process that generates adenine, 6-aminopurine, from derivatives of it without de novo synthesis.
Identifier: GO:0006168
Synonyms: adenine salvage pathway
Parent terms: is a purine nucleobase salvage; is a adenine biosynthetic process
Aspect: biological process
Evidence codes: IBA biological aspect of ancestor

Genes annotated directly (1):
- APRT (adenine phosphoribosyltransferase): involved in, IBA
